# normal vacuolar isoleucine level

Organism: Schizosaccharomyces pombe
Source: PomBase single-locus phenotype annotations

A cell phenotype observed in the vegetative growth phase of the life cycle in which the amount of L-isoleucine measured in the vacuole is normal (i.e. indistinguishable from wild type).

Genes whose perturbation gives this phenotype (2):
- vma1 (V-type ATPase V1 domain-containing subunit A): vma1delta (deletion, Substance quantification) PMID:19734666
- atg22 (vacuolar amino acid transmembrane transporter Atg22): atg22delta (deletion, Substance quantification) PMID:21307582

Identifier: FYPO:0001630
Synonyms: normal level of isoleucine in vacuole; normal vacuolar isoleucine level during vegetative growth; normal vacuolar L-isoleucine level
Parent terms: is a normal level of substance in vacuole
